Organism: Homo sapiens
Source: Probes & Drugs

Targets (4):
- CHRNB4 (cholinergic receptor nicotinic beta 4 subunit): cellular pActivity 6.59
- CHRNA4 (cholinergic receptor nicotinic alpha 4 subunit): cellular pActivity 6.59
- CHRNA3 (cholinergic receptor nicotinic alpha 3 subunit): cellular pActivity 4.62
- CHRNB2 (cholinergic receptor nicotinic beta 2 subunit): cellular pActivity 4.07

Compound: PD092011
